Relations of Homo sapiens OR52I1 in curated interaction databases, through Pathway Commons

OR52I1 interacts with HRAS (BioGRID) [PMID 33961781]; SLC12A4 (BioGRID) [PMID 33961781]; SLC4A2 (BioGRID) [PMID 33961781]; TMEM179B (BioGRID) [PMID 33961781].